# Abnormal circulating interferon-gamma concentration

Organism: Homo sapiens
Source: Human Phenotype Ontology gene annotations

Abnormal levels of interferon gamma measured in the blood circulation.

Genes with this phenotype in their diseases (2):
- SP110 (SP110 nuclear body protein): Hepatic veno-occlusive disease-immunodeficiency syndrome (ORPHA:79124, very frequent)
- STAT1 (signal transducer and activator of transcription 1): STAT1-related autoimmune enteropathy and endocrinopathy-susceptibility to chronic infections syndrome (ORPHA:391487, occasional)

Further genes annotated to more specific terms (23):
POLA1 PTPN22 RNASEH2B IFIH1 PRF1 ANKRD55 SAMHD1 LSM11 CD247 UNC13D PSMB9 STAT4 IL2RA RNASEH2A STXBP2 PTPN2 IL2RB PSMB8 ADAR TREX1 RNU7-1 STX11 RNASEH2C

Identifier: HP:0030355
Synonyms: Abnormal serum interferon-gamma level
Parent terms: is a Abnormal circulating interferon concentration
Child terms with annotated genes: Increased circulating interferon-gamma concentration (22); Reduced circulating interferon gamma concentration (1)
